# Golgi disassembly

Organism: Canis lupus familiaris
Source: Gene Ontology annotations
Aspect: biological process
Evidence codes: IBA biological aspect of ancestor; IEA electronic annotation

A cellular process that results in the breakdown of a Golgi apparatus that contributes to Golgi inheritance.

Genes annotated directly (2):
- PLK3 (polo like kinase 3): involved in, IBA; IEA
- STX5 (syntaxin 5): involved in, IEA

Identifier: GO:0090166
Synonyms: Golgi apparatus disassembly
Parent terms: is a Golgi organization; is a organelle disassembly; part of Golgi inheritance
